# RIPK3-IN-6

Organism: Homo sapiens
Source: Probes & Drugs

Targets (24):
- ABL1 (ABL proto-oncogene 1, non-receptor tyrosine kinase): inhibitor; biochemical pActivity 6.22
- ABL2 (ABL proto-oncogene 2, non-receptor tyrosine kinase): inhibitor; biochemical pActivity 6.62
- ACVR1 (activin A receptor type 1): inhibitor; biochemical pActivity 6.26
- ACVR1B (activin A receptor type 1B): inhibitor; biochemical pActivity 8.01
- ACVR2B (activin A receptor type 2B): inhibitor; biochemical pActivity 8.25
- BCR (BCR activator of RhoGEF and GTPase): inhibitor; biochemical pActivity 7.39
- BMPR1B (bone morphogenetic protein receptor type 1B): inhibitor; biochemical pActivity 6.03
- EPHA1 (EPH receptor A1): inhibitor; biochemical pActivity 7.41
- EPHA2 (EPH receptor A2): inhibitor; biochemical pActivity 6.28
- EPHA4 (EPH receptor A4): inhibitor; biochemical pActivity 7.09
- EPHA5 (EPH receptor A5): inhibitor; biochemical pActivity 7.01
- EPHB1 (EPH receptor B1): inhibitor; biochemical pActivity 7.17
- EPHB2 (EPH receptor B2): inhibitor; biochemical pActivity 7.28
- EPHB3 (EPH receptor B3): inhibitor; biochemical pActivity 5.67
- EPHB4 (EPH receptor B4): inhibitor; biochemical pActivity 7.68
- GAK (cyclin G associated kinase): inhibitor; biochemical pActivity 6.92
- MAPKAPK2 (MAPK activated protein kinase 2): inhibitor; biochemical pActivity 5.8
- RET (ret proto-oncogene): inhibitor; biochemical pActivity 7.07; cellular pActivity 7.12
- RIPK1 (receptor interacting serine/threonine kinase 1): biochemical pActivity 7.13
- RIPK2 (receptor interacting serine/threonine kinase 2): inhibitor; biochemical pActivity 6.77
- RIPK3 (receptor interacting serine/threonine kinase 3): inhibitor; biochemical pActivity 6.94; cellular pActivity 7.13
- SPR (sepiapterin reductase): inhibitor; biochemical pActivity 6.17
- TGFBR1 (transforming growth factor beta receptor 1): inhibitor; biochemical pActivity 6.94
- TGFBR2 (transforming growth factor beta receptor 2): inhibitor; biochemical pActivity 8.04
